Organism: Homo sapiens
Source: miEAA, miRPathDB GO Biological process mature

microRNAs (2):
hsa-miR-101-3p, hsa-miR-144-3p

microRNA set: 'de novo' pyrimidine nucleobase biosynthetic process
